Organism: Caenorhabditis elegans
Source: WormEnrichr library GO Biological Process AutoRIF Predicted zscore
Set type: genes predicted for the term from their co-expression with genes already linked to it

Genes (200):
aat-3, adm-2, aex-3, afd-1, anoh-2, apa-2, attf-4, B0198.3, bam-2, bug-1, C24A8.6, C29H12.6, C35E7.4, cam-1, camt-1, cbp-1, cdh-1, ceh-6, cfi-1, cgef-1, chd-7, che-12, che-3, ckr-2, cla-1,
cls-3, cnt-2, cpna-5, ctbp-1, daf-1, daf-19, daf-3, daf-4, daf-5, ddr-2, dep-1, dgk-1, din-1, dip-2, dlg-1, dpy-21, dsh-1, dyn-1, dys-1, egl-19, egl-2, egl-27, egl-30, egl-44, ephx-1,
exc-7, F07C6.4, F10E7.9, F25F8.1, F26F12.3, F28C1.3, F28E10.1, F32B5.7, F33G12.6, F46H5.4, F54C8.6, F57A8.1, F58D5.5, fln-2, fmil-1, frm-3, frm-7, gap-2, gbb-1, gei-8, gfrl-1, gogo-1, gpb-1, grk-1, hda-4,
hlb-1, hlh-30, hmr-1, inx-1, jac-1, jip-1, jmjd-3.1, jnk-1, jph-1, K02A6.3, K05F1.6, K09F5.6, K10C3.4, klc-2, kpc-1, ldb-1, let-526, lin-14, lin-17, lin-59, lit-1, lrch-1, lrk-1, lrp-2, M02E1.1,
mab-20, madd-2, magi-1, max-1, mbk-2, mig-10, mig-38, miz-1, mml-1, mnk-1, mpz-1, myrf-2, ncam-1, ncx-3, nhl-3, nhr-1, nhr-4, nhr-88, nlr-1, nrx-1, nsy-1, olrn-1, pac-1, pde-3, pef-1,
plc-1, plx-1, plx-2, ptp-1, ptp-3, qui-1, R04E5.8, rbc-1, rgs-1, rgs-6, rig-1, rpi-2, rpm-1, sax-3, scd-1, sea-2, set-16, set-19, shn-1, slo-1, sma-9, smp-1, snx-27, sor-1, spc-1,
spv-1, sup-37, syd-1, syd-2, syg-1, syg-2, T13H5.1, T28B11.1, T28D6.4, tag-278, ten-1, toca-1, toe-4, tol-1, tpa-1, ttx-1, ttyh-1, tub-2, twk-2, unc-10, unc-103, unc-13, unc-14, unc-16, unc-2,
unc-26, unc-44, unc-51, unc-53, unc-70, unc-73, unc-79, unc-80, unc-94, vab-3, vhp-1, W03G11.4, W06H8.6, wdfy-3, Y39G10AR.11, Y43F8C.3, Y54G2A.26, Y64G10A.7, Y97E10AR.1, zag-1, ZC443.3, zfh-2, zfp-1, ZK287.1, zoo-1

Set: activation of MAPKK activity (GO:0000186)
